# hereditary multiple exostoses

Organism: Homo sapiens
Source: Alliance of Genome Resources disease annotations
Evidence codes: IAGP association of genotype and phenotype; IEA electronic annotation

An exostosis that has material basis in a mutation on the genes EXT1, EXT2 and EXT3 which results in multiple bony spurs throughout a child's growth.

Associated genes (4):
- EXT1 (exostosin glycosyltransferase 1): implicated, IAGP PMID:8981950; IAGP PMID:12490068; IAGP PMID:24297320; 4 more | implicated via orthology, IEA based on Ext1 (Mmu), rib-1 (Cel)
- EXT2 (exostosin glycosyltransferase 2): implicated via orthology, IEA based on Ext2 (Mmu), ext2 (Dre)
- EXTL1 (exostosin like glycosyltransferase 1): implicated via orthology, IEA based on rib-1 (Cel)
- EXTL3 (exostosin like glycosyltransferase 3): implicated via orthology, IEA based on rib-2 (Cel)

Further genes annotated to more specific terms (2):
- PTPN11 (protein tyrosine phosphatase non-receptor type 11)
- PTH1R (parathyroid hormone 1 receptor)

Identifier: DOID:206
Synonyms: Bessel-Hagen disease; diaphyseal aclasis; Familial Exostoses; Familial Exostosis; Hereditary Deforming Chondrodysplasia; Hereditary Deforming Chondrodysplasias
Parent terms: is a autosomal dominant disease; is a exostosis; is a Osteochondromatosis; is a Hereditary Neoplastic Syndromes
Child terms with annotated genes: chondrodysplasia Blomstrand type (1); metachondromatosis (1)
